Relations of Homo sapiens KLHL34 in curated interaction databases, through Pathway Commons

KLHL34 interacts with ARHGEF1 (BioGRID) [PMID 33961781]; ASCC3 (BioGRID) [PMID 33961781]; BAG1 (IntAct/BioGRID) [PMID 28514442, 33961781]; BAG3 (IntAct/BioGRID) [PMID 28514442, 33961781]; CACUL1 (BioGRID) [PMID 33961781]; CCP110 (BioGRID) [PMID 33961781]; CCT2 (IntAct/BioGRID) [PMID 28514442]; CCZ1 (BioGRID) [PMID 33961781]; CCZ1B (BioGRID) [PMID 33961781]; CEP97 (BioGRID) [PMID 33961781]; CKAP5 (BioGRID) [PMID 33961781]; CUL3 (BioGRID) [PMID 33961781]; DCAF10 (BioGRID) [PMID 33961781]; DDX11 (BioGRID) [PMID 33961781]; DNAJB4 (BioGRID) [PMID 33961781]; DSCC1 (BioGRID) [PMID 33961781]; EIF2A (BioGRID) [PMID 33961781]; EIF2AK4 (BioGRID) [PMID 33961781]; EML3 (BioGRID) [PMID 33961781]; ERF (BioGRID) [PMID 33961781]; ESPL1 (BioGRID) [PMID 33961781]; ETV3 (BioGRID) [PMID 33961781]; FAM83D (BioGRID) [PMID 33961781]; FAM91A1 (BioGRID) [PMID 33961781]; FLII (BioGRID) [PMID 33961781].
KLHL34 interacts with GPAT2 (BioGRID) [PMID 33961781]; GTF3C5 (BioGRID) [PMID 33961781]; HJURP (BioGRID) [PMID 33961781]; HPS3 (BioGRID) [PMID 33961781]; HSP90AA1 (BioGRID) [PMID 22939624]; HSP90AB1 (IntAct) [PMID 22939624]; HSPA1A (BioGRID) [PMID 28514442, 33961781]; HSPA1B (BioGRID) [PMID 28514442, 33961781]; HSPA1L (BioGRID) [PMID 33961781]; HSPA2 (IntAct/BioGRID) [PMID 28514442, 33961781]; HSPA6 (IntAct/BioGRID) [PMID 28514442]; HSPA7 (BioGRID) [PMID 28514442, 33961781]; HSPA8 (IntAct/BioGRID) [PMID 28514442, 33961781]; HSPB8 (BioGRID) [PMID 33961781]; IFT56 (BioGRID) [PMID 33961781]; M1AP (BioGRID) [PMID 33961781]; MAP1S (BioGRID) [PMID 33961781]; MARCHF7 (BioGRID) [PMID 33961781]; NCDN (BioGRID) [PMID 33961781]; NOL11 (BioGRID) [PMID 33961781]; NPRL3 (BioGRID) [PMID 33961781]; NUDC (IntAct) [PMID 25036637]; NUDCD3 (IntAct) [PMID 25036637]; PER1 (BioGRID) [PMID 33961781]; PEX6 (BioGRID) [PMID 33961781].
KLHL34 interacts with PIK3R4 (BioGRID) [PMID 33961781]; PMS1 (BioGRID) [PMID 33961781]; POLD1 (BioGRID) [PMID 33961781]; PPP1R13L (BioGRID) [PMID 33961781]; PRIM1 (BioGRID) [PMID 33961781]; PRKN (BioGRID) [PMID 35256949]; RAD50 (BioGRID) [PMID 33961781]; RECQL4 (BioGRID) [PMID 33961781]; RIC8B (BioGRID) [PMID 33961781]; RIN1 (BioGRID) [PMID 33961781]; RPS6KA4 (BioGRID) [PMID 33961781]; STIP1 (IntAct/BioGRID) [PMID 28514442, 33961781]; STUB1 (IntAct/BioGRID) [PMID 28514442, 33961781]; TMEM160 (BioGRID) [PMID 33961781]; TTF2 (BioGRID) [PMID 33961781]; UTP15 (BioGRID) [PMID 33961781]; WRAP53 (BioGRID) [PMID 33961781].
KLHL34 is in a complex with CUL3 (IntAct) [PMID 14681455, 24959344, 29249570, 35580799]; RBX1 (IntAct) [PMID 14681455, 24959344, 29249570, 35580799].